# 18199711-Table3

Organism: Homo sapiens
Source: Harmonizome dataset GeneSigDB Published Gene Signatures
Set type: PubMedID
Association: gene-PubMedID associations by PubMedID of publication reporting gene signature
Measurement: association by data aggregation

Genes (156):
ACOX1 ACSL3 ACSS1 ADGRE2 AIMP1 AMY2B ANGPT2 ANXA5 APOO ARMC1 ATE1 ATRIP BACE2 BAG4 BAX BAZ2A BCL7A BIRC6 BMS1 BPTF CAPZA1 CEACAM4 CLTRN CNIH2 COL16A1
DBNDD2 DBT DCTN1 DDX46 DHDDS DHX57 DIS3L DLG5 DOCK5 DOK5 DOP1B DPF2 DPP3 DUSP22 DVL2 EFNB3 EIF1AY EIF4A3 EPHX1 ESS2 FAH FBLN2 FBLN5 FCN1 FNBP4
FOXK2 GABRB3 GATAD2A GEMIN4 GRPEL1 GRPEL2 GSTT1 GTF2B GTF3C4 HIPK2 HLF HNRNPR HOMER1 HOXD1 ID4 IGBP1 IRS1 KAT2B KATNA1 KCNIP3 KLHL2 LACTB LAMC1 LOX LRP5
LTBP4 MAP1B MBD3 MFAP3 MMGT1 MPZL2 MRPS16 NAT2 NCS1 NPY1R NRP1 NRSN2 NTHL1 ORMDL1 PDCD5 PEPD PGRMC2 PHACTR1 PIAS1 POP7 PPM1F PPP2R1B PTPN21 PTPRC PUS7
RAB27A RAD51D RAP1B RAPGEF6 RBBP6 RDH11 RFXAP RLIM RNF216 RNF44 RNLS SAE1 SEC62 SEMA5A SESN3 SETD1A SHKBP1 SLC19A3 SLC22A9 SMC2 SNX11 SOX10 SOX3 SPEM1 SSPN
STON2 SUPT5H TACC1 THSD4 TIA1 TLCD3A TPM3 TPR TRA2B TRADD TRAF1 TRPC4AP TSN TTC8 TTLL5 TTYH1 TWIST1 UBA1 UBR5 VKORC1L1 VPS13C VPS50 WARS2 ZACN ZGLP1
ZNF16 ZNF275 ZNF320 ZNF544 ZNF786 ZSCAN25

Study: PMID:18199711
Link: http://genesigdb.org/genesigdb/signaturedetail.jsp?signatureId=18199711-Table3
